npbaf complex
Homo sapiens, Harmonizome dataset COMPARTMENTS Text-mining Protein Localization Evidence Scores

A SWI/SNF-type complex that is found in neural stem or progenitor cells, and in human contains actin and proteins encoded by the ARID1A/BAF250A or ARID1B/BAF250B, SMARCD1/BAF60A, SMARCD3/BAF60C, SMARCA2/BRM/BAF190B, SMARCA4/BRG1/BAF190A, SMARCB1/BAF47, SMARCC1/BAF155, SMARCE1/BAF57, SMARCC2/BAF170, PHF10/BAF45A, ACTL6A/BAF53A genes. The npBAF complex is essential for the self-renewal/proliferative capacity of the multipotent neural stem cells. (Gene Ontology, GO_0071564)

Set type: cellular component
Association: protein-cellular component associations from automated text-mining of biomedical literature
Measurement: association by text-mining

Genes (8):
- ACTL6B (actin like 6B)
- DPF1 (double PHD fingers 1)
- PHF10 (PHD finger protein 10)
- BANF1 (barrier to autointegration nuclear assembly factor 1)
- ACTL6A (actin like 6A)
- SS18 (SS18 subunit of BAF chromatin remodeling complex)
- REST (RE1 silencing transcription factor)
- SMARCA2 (SWI/SNF related BAF chromatin remodeling complex subunit ATPase 2)
